microRNA set: TMEM67
Species: Homo sapiens
Database: miEAA, NPInter mature

microRNAs (25):
- hsa-miR-1245a
- hsa-miR-155-3p
- hsa-miR-192-3p
- hsa-miR-193b-3p
- hsa-miR-196b-3p
- hsa-miR-1972
- hsa-miR-215-5p
- hsa-miR-26a-1-3p
- hsa-miR-26a-2-3p
- hsa-miR-26b-3p
- hsa-miR-29b-2-5p
- hsa-miR-301a-3p
- hsa-miR-301b-3p
- hsa-miR-3170
- hsa-miR-3529-5p
- hsa-miR-378a-3p
- hsa-miR-379-3p
- hsa-miR-4297
- hsa-miR-433-3p
- hsa-miR-4458
- hsa-miR-4500
- hsa-miR-498-5p
- hsa-miR-548l
- hsa-miR-7-2-3p
- hsa-miR-7153-5p
